Organism: Homo sapiens
Source: Harmonizome
Sets of genes/proteins extracted from pathway figures in research publications using optical character recognition, updated for 2024

PMC10814950__F8: CDK1, CDK2, CDK4, MTOR, RB1
  Key signalling pathways targeted by a combination of PI3Ki (PIK-75) and CDKi (dinaciclib) (Pathway Figure Optical Character Recognition, )
PMC11144369__F2: AHR, AIP, ARNT, CYP1A1, EGFR
  FICZ-induced, AhR-mediated skin carcinogenesis from UV radiation (Pathway Figure Optical Character Recognition, )
PMC10544979__F8: APC, CD80, CD86, MYD88, TLR4
  The MyD88 and TRIF signaling pathways and downstream responses by the protein-based adjuvants rSIP and FLH in APCs (Pathway Figure Optical Character Recognition, )
PMC10299455__F2: BLK, FYN, HES1, LYN, MYC, RBPJ
  NOTCH signaling pathway, ligands, and inhibitors (Pathway Figure Optical Character Recognition, )
PMC1892626__F3: CXCR4, EGFR, MTOR, PTEN, VHL
  Regulation of hypoxia-inducible factor-1A (HIF-1A) and drug interventions currently in use (Pathway Figure Optical Character Recognition, )
PMC10558228__F1: ADIPOR1, CD14, MYD88, TLR4, TNF, TRAF6
  NFKB signaling pathway and targets of inhibitors against neuroinflammation in AD (Pathway Figure Optical Character Recognition, )
PMC10025411__F1: ATF4, ATF6, BAX, TRIB3, XBP1
  Neuroprotective effects of targeting key factors of neuronal cell death in neurodegenerative diseases: The role of ER stress, oxidative stress, and neuroinflammation (Pathway Figure Optical Character Recognition, )
PMC10705282__F2: APOE, LDLR, LPL
  Exogenous pathway is a process for delivering triglycerides to peripheral tissues using chylomicrons and VLDLs (Pathway Figure Optical Character Recognition, )
PMC11019653__F7: ACE, MDM2, PTGS2
  Effect of 23‑hydroxybetulinic acid on lung adenocarcinoma and its mechanism of action (Pathway Figure Optical Character Recognition, )
PMC2673242__F1: BAD, ELL, MTOR, PDK1, PTEN
  Loss of PTEN function results in accumulation of PIP3, which activates a cascade of signaling molecules (Pathway Figure Optical Character Recognition, )
PMC3238353__F2: APOB, ATF4, ATF6, EIF2A, INSIG1, PPARA
  Crosstalk between UPR signalling pathways and lipogenesis (Pathway Figure Optical Character Recognition, )
PMC10244546__F1: BAX, CD81, MTOR, STAT3
  Potential of epigallocatechin gallate in the chemoprevention and therapy of hepatocellular carcinoma (Pathway Figure Optical Character Recognition, )
PMC1636619__F8: FOS, MMP1, SCRIB
  Oncogene cooperation in malignant rasV12, scrib-/- tumors (Pathway Figure Optical Character Recognition, )
PMC10380532__F2: DEPTOR, MLST8, MTOR, RICTOR, TTI1
  mTOR Signaling Pathway and Gut Microbiota in Various Disorders: Mechanisms and Potential Drugs in Pharmacotherapy (Pathway Figure Optical Character Recognition, )
PMC10778733__F7: ADRB2, NOS2, PPARG
  PPI is related to adipocytokine signaling (Pathway Figure Optical Character Recognition, )
PMC11275360__F6: FOXO3, MTOR, PDK1
  Function and Mechanism of Long Noncoding RNAs in Adipogenic Differentiation (Pathway Figure Optical Character Recognition, )
PMC1867370__F9: DES, LOX
  Root Phenotypes of Wild-Type, noxy2, and coi1-1 Plants Responding to Oxylipins.Ten-day-old seedlings grown on MS medium and in the presence of 9-HOT (25 μM), 9-oxo-C9 (15 μM), or JA (10 μM) (Pathway Figure Optical Character Recognition, )
PMC3087899__F6: FADD, TNF, TRADD, TRAF1, TRAF2, XIAP
  NFKB pathway activation via death receptor signaling (Pathway Figure Optical Character Recognition, )
PMC10572663__F3: MMP3, MMP9, MTOR, RUNX1, SMAD2, TES
  Hypothetical contribution of EMT-like process to the pathophysiology of RA (Pathway Figure Optical Character Recognition, )
PMC10474074__F2: ACSL4, GPX4, LPA, LPCAT3, PEPC
  Kennedy pathway and Lands cycle in ferroptosis (Pathway Figure Optical Character Recognition, )
PMC1087795__F1: GPD1, GPD2, PC, PSD2
  Schematic depiction of the S (Pathway Figure Optical Character Recognition, )
PMC10818625__F2: FAS, MLKL, RIPK1, RIPK3, TLR4
  Pharmacological interventions against necroptosis in pneumonia (Pathway Figure Optical Character Recognition, )
PMC1853294__F10: EGFR, ERBB2, SRC
  Cell injury to wound closure, including P2Y activation, intracellular Ca2+ release and EGFR signaling (Pathway Figure Optical Character Recognition, )
PMC10761042__F8: CCNE1, CDK1, CDK3
  PTP1B-Cdk3 Signaling Axis Promotes Cell Cycle Progression of Human Glioblastoma Cells through an Rb-E2F Dependent Pathway (Pathway Figure Optical Character Recognition, )
PMC10951359__F6: HP, KLF11, MAOB
  CGRP-induced anxiety-like behavior through epigenetic regulation of the p-HP1G–KLF11–MAOB–dopamine pathway (Pathway Figure Optical Character Recognition, )
PMC10342868__F8: MTOR, MYD88, PIK3CA, PIK3R1, TLR4
  Regulatory mechanism of lncRNA 220 (Pathway Figure Optical Character Recognition, )
PMC11045904__F3: CD4, TH, TLR4
  Intricate relationship between the gut and brain axes in PD is delineated by the schematic signaling pathway, with a focus on the inflammatory cascade triggered by dysbiosis at the gut lumen and BBB (Pathway Figure Optical Character Recognition, )
PMC11033503__F2: APP, BDNF, GSK3B, SET, SRPK2
  C/EBPB: A transcription factor associated with the irreversible progression of Alzheimer's disease (Pathway Figure Optical Character Recognition, )
PMC1785339__F4: CASK, ERBB4, GRIA3, PAK3, PLP1
  Human and mouse mutations and the cognitive disorders affecting specific NRC/MASC signaling pathways and other postsynaptic proteins (Pathway Figure Optical Character Recognition, )
PMC10931359__F3: CDH1, RHO, S1PR1, S1PR2, S1PR3
  S1PR signaling pathways in liver regeneration and HCC progression (Pathway Figure Optical Character Recognition, )

Collection: PFOCR Pathway Figure Associations 2024
